# retrograde transport, endosome to Golgi

Organism: Sus scrofa
Source: Gene Ontology annotations
Aspect: biological process
Evidence codes: IBA biological aspect of ancestor; IEA electronic annotation

The directed movement of membrane-bounded vesicles from endosomes back to the trans-Golgi network where they are recycled for further rounds of transport.

Genes annotated directly: involved in, IEA; IBA (4):
VPS54, TBC1D23, VPS35, VPS53

Genes annotated directly: involved in, IBA (23):
A0A287BPC4, DOP1A, DOP1B, HEATR5B, LEPROTL1, LOC100522401, MON2, PREPL, RAB9A, RAB9B, RCSD1, SLC66A2, SNX2, SNX32, SNX5, TBC1D17, TMEM50A, TMEM50B, TMEM87B, VPS26A, VPS52, VTI1B, WASHC1

Genes annotated directly: involved in, IEA (19):
- ARFRP1 (ADP ribosylation factor related protein 1)
- ARL1 (ADP ribosylation factor like GTPase 1)
- BAIAP3 (BAI1 associated protein 3)
- CLN5 (CLN5 intracellular trafficking protein)
- DCTN1 (dynactin subunit 1)
- GBF1 (golgi brefeldin A resistant guanine nucleotide exchange factor 1)
- GCC2 (GRIP and coiled-coil domain containing 2)
- PIKFYVE (phosphoinositide kinase, FYVE-type zinc finger containing)
- RHOBTB3 (Rho related BTB domain containing 3)
- SNX8 (sorting nexin 8)
- STX10 (syntaxin 10)
- STX16 (syntaxin 16)
- STX5 (syntaxin 5)
- STX6 (syntaxin 6)
- TMF1 (TATA element modulatory factor 1)
- TRIM27 (tripartite motif containing 27)
- VPS29 (VPS29 retromer complex component)
- VPS50 (VPS50 subunit of EARP/GARPII complex)
- YKT6 (YKT6 v-SNARE homolog)

Genes annotated directly: involved in, IBA; IEA (16):
- ANKFY1 (ankyrin repeat and FYVE domain containing 1)
- BET1L (Bet1 golgi vesicular membrane trafficking protein like)
- DENND2A (DENN domain containing 2A)
- PHETA1 (PH domain containing endocytic trafficking adaptor 1)
- PHETA2 (PH domain containing endocytic trafficking adaptor 2)
- RGP1 (RGP1 homolog, RAB6A GEF complex partner 1)
- RIC1 (RIC1 homolog, RAB6A GEF complex partner 1)
- SNX1 (sorting nexin 1)
- SNX6 (sorting nexin 6)
- TBC1D10A (TBC1 domain family member 10A)
- TBC1D10B (TBC1 domain family member 10B)
- TBC1D5 (TBC1 domain family member 5)
- UBE2O (ubiquitin conjugating enzyme E2 O)
- VPS26B (VPS26 retromer complex component B)
- VPS51 (VPS51 subunit of GARP complex)
- VTI1A (vesicle transport through interaction with t-SNAREs 1A)

Further genes annotated to more specific terms (8):
TRAPPC2L, TRAPPC10, TRAPPC2, RBSN, TRAPPC9, SGSM2, RAB7B, RAB14

Identifier: GO:0042147
Synonyms: retrograde (endosome to Golgi) transport
Parent terms: is a endosomal transport; is a cytosolic transport
Child terms with annotated genes: early endosome to Golgi transport (9); late endosome to Golgi transport (3); recycling endosome to Golgi transport (1)
